# Perinatal Subarachnoid Hemorrhage

Organism: Homo sapiens
Source: DisGeNET, curated associations
Class: Pathologic Function

Associated genes (8):
- ADORA1 (adenosine A1 receptor): score 0.30; CTD; 1 papers
- CASP3 (caspase 3): score 0.30; CTD; 1 papers
- EDN1 (endothelin 1): score 0.30; CTD; 1 papers
- EDNRB (endothelin receptor type B): score 0.30; CTD; 1 papers
- NOS2 (nitric oxide synthase 2): score 0.30; CTD; 1 papers
- PPARG (peroxisome proliferator activated receptor gamma): score 0.30; CTD; 1 papers
- NTN1 (netrin 1): score 0.30; CTD; 1 papers
- UNC5B (unc-5 netrin receptor B): score 0.30; CTD; 1 papers

UMLS: C0270192
